RBAK (RB associated KRAB zinc finger)
Homo sapiens, TransmiR v3, ChIP-seq

Level 1: binding at a predicted promoter (7):
- hsa-mir-12136
- hsa-mir-3178
- hsa-mir-4793
- hsa-mir-6763
- hsa-mir-7-3
- hsa-mir-7850
- hsa-mir-8089

Level 2: binding at a promoter supported by high-throughput data (1):
- hsa-mir-3614
